Gene list: positive regulation of cyclic nucleotide metabolic process
Species: Homo sapiens
Database: Harmonizome dataset GO Biological Process Annotations
Description: Any process that activates or increases the frequency, rate or extent of the chemical reactions and pathways involving cyclic nucleotides. (Gene Ontology, GO_0030801)
Link: http://amigo.geneontology.org/amigo/term/GO:0030801
Set type: biological process
Association: gene-biological process associations from curated gene annotations
Measurement: association by literature curation

Genes (109):
- ABCA1 (ATP binding cassette subfamily A member 1)
- ACR (acrosin)
- ADCY7 (adenylate cyclase 7)
- ADCYAP1 (adenylate cyclase activating polypeptide 1)
- ADCYAP1R1 (ADCYAP receptor type I)
- ADM (adrenomedullin)
- ADORA2A (adenosine A2a receptor)
- ADORA2B (adenosine A2b receptor)
- ADORA3 (adenosine A3 receptor)
- ADRB1 (adrenoceptor beta 1)
- ADRB2 (adrenoceptor beta 2)
- ADRB3 (adrenoceptor beta 3)
- AKAP12 (A-kinase anchoring protein 12)
- AKAP5 (A-kinase anchoring protein 5)
- APOE (apolipoprotein E)
- AVP (arginine vasopressin)
- AVPR2 (arginine vasopressin receptor 2)
- CALCA (calcitonin related polypeptide alpha)
- CALCR (calcitonin receptor)
- CALCRL (calcitonin receptor like receptor)
- CAP1 (cyclase associated actin cytoskeleton regulatory protein 1)
- CAP2 (cyclase associated actin cytoskeleton regulatory protein 2)
- CHRM1 (cholinergic receptor muscarinic 1)
- CHRM2 (cholinergic receptor muscarinic 2)
- CHRM3 (cholinergic receptor muscarinic 3)
- CHRM4 (cholinergic receptor muscarinic 4)
- CHRM5 (cholinergic receptor muscarinic 5)
- CRH (corticotropin releasing hormone)
- CRHR1 (corticotropin releasing hormone receptor 1)
- CXCL10 (C-X-C motif chemokine ligand 10)
- CXCL11 (C-X-C motif chemokine ligand 11)
- CXCL9 (C-X-C motif chemokine ligand 9)
- DRD1 (dopamine receptor D1)
- DRD3 (dopamine receptor D3)
- DRD4 (dopamine receptor D4)
- DRD5 (dopamine receptor D5)
- EDNRA (endothelin receptor type A)
- FSHR (follicle stimulating hormone receptor)
- FZD2 (frizzled class receptor 2)
- GCG (glucagon)
- GHRH (growth hormone releasing hormone)
- GHRHR (growth hormone releasing hormone receptor)
- GIPR (gastric inhibitory polypeptide receptor)
- GLP1R (glucagon like peptide 1 receptor)
- GNAL (G protein subunit alpha L)
- GPER1 (G protein-coupled estrogen receptor 1)
- GPR161 (G protein-coupled receptor 161)
- GPR21 (G protein-coupled receptor 21)
- GPR3 (G protein-coupled receptor 3)
- GPR52 (G protein-coupled receptor 52)
- GPR65 (G protein-coupled receptor 65)
- GSK3A (glycogen synthase kinase 3 alpha)
- GUCA1A (guanylate cyclase activator 1A)
- GUCA1B (guanylate cyclase activator 1B)
- GUCA1C (guanylate cyclase activator 1C)
- GUCA2A (guanylate cyclase activator 2A)
- GUCA2B (guanylate cyclase activator 2B)
- GUCY1A1 (guanylate cyclase 1 soluble subunit alpha 1)
- GUCY1A2 (guanylate cyclase 1 soluble subunit alpha 2)
- HRH1 (histamine receptor H1)
- HRH2 (histamine receptor H2)
- HRH3 (histamine receptor H3)
- HRH4 (histamine receptor H4)
- HTR4 (5-hydroxytryptamine receptor 4)
- INSL3 (insulin like 3)
- LHCGR (luteinizing hormone/choriogonadotropin receptor)
- MC1R (melanocortin 1 receptor)
- MC2R (melanocortin 2 receptor)
- MC3R (melanocortin 3 receptor)
- MC4R (melanocortin 4 receptor)
- MC5R (melanocortin 5 receptor)
- MRAP (melanocortin 2 receptor accessory protein)
- MRAP2 (melanocortin 2 receptor accessory protein 2)
- MTNR1A (melatonin receptor 1A)
- NF1 (neurofibromin 1)
- NOS1 (nitric oxide synthase 1)
- NOS2 (nitric oxide synthase 2)
- NOS3 (nitric oxide synthase 3)
- NPPC (natriuretic peptide C)
- NPR1 (natriuretic peptide receptor 1)
- NTRK1 (neurotrophic receptor tyrosine kinase 1)
- NTRK2 (neurotrophic receptor tyrosine kinase 2)
- OSTN (osteocrin)
- P2RY11 (purinergic receptor P2Y11)
- PF4 (platelet factor 4)
- PRKCA (protein kinase C alpha)
- PTGIR (prostaglandin I2 receptor)
- PTH (parathyroid hormone)
- PTHLH (parathyroid hormone like hormone)
- RACK1 (receptor for activated C kinase 1)
- RAF1 (Raf-1 proto-oncogene, serine/threonine kinase)
- RAMP1 (receptor activity modifying protein 1)
- RAMP2 (receptor activity modifying protein 2)
- RAPGEF3 (Rap guanine nucleotide exchange factor 3)
- RCVRN (recoverin)
- RLN2 (relaxin 2)
- RUNDC3A (RUN domain containing 3A)
- RXFP2 (relaxin family peptide receptor 2)
- TAAR1 (trace amine associated receptor 1)
- TAAR2 (trace amine associated receptor 2)
- TAAR5 (trace amine associated receptor 5)
- TAAR6 (trace amine associated receptor 6)
- TAAR8 (trace amine associated receptor 8)
- TIMP2 (TIMP metallopeptidase inhibitor 2)
- TSHR (thyroid stimulating hormone receptor)
- UCN (urocortin)
- VIP (vasoactive intestinal peptide)
- VIPR2 (vasoactive intestinal peptide receptor 2)
- WNT5A (Wnt family member 5A)
